# disco-r (disco-related)

Organism: Drosophila melanogaster
Source: TFLink, small- and large-scale evidence

Targets (15):
- CG10555 (uncharacterized protein)
- CG13921 (uncharacterized protein)
- CG13921-RC
- CG4294 (uncharacterized protein)
- CHMP2B (Charged multivesicular body protein 2b)
- eIF2Bbeta (eukaryotic translation initiation factor 2B subunit beta)
- Gprk2 (G protein-coupled receptor kinase 2)
- Hsp27 (Heat shock protein 27)
- Mppe (Metallophosphoesterase)
- pds5 (precocious dissociation of sisters 5)
- PNPase (Polynucleotide phosphorylase)
- RpS16 (Ribosomal protein S16)
- sp3 (spermathreecae)
- Tcs5 (Threonyl-carbamoyl synthesis 5)
- Ugalt (UDP-galactose transporter)
